Organism: Homo sapiens
Source: DGIdb

Targets (5):
- CHRM3 (cholinergic receptor muscarinic 3): agonist; GuideToPharmacology
- KAT2A (lysine acetyltransferase 2A): DTC
- CHRM2 (cholinergic receptor muscarinic 2): agonist; GuideToPharmacology
- CHRM4 (cholinergic receptor muscarinic 4): agonist; GuideToPharmacology
- CHRM1 (cholinergic receptor muscarinic 1): agonist; GuideToPharmacology

Compound: METHYLFURMETHIDE
